# basal plasma membrane

Organism: Sus scrofa
Source: Gene Ontology annotations
Aspect: cellular component
Evidence codes: IBA biological aspect of ancestor; IDA direct assay; IEA electronic annotation; ISS sequence or structural similarity

The region of the plasma membrane located at the basal end of the cell. Often used in reference to animal polarized epithelial membranes, where the basal membrane is the part attached to the extracellular matrix, or in plant cells, where the basal membrane is defined with respect to the zygotic axis.

Genes annotated directly (4):
- MET (MET proto-oncogene, receptor tyrosine kinase): is active in, IBA | located in, IEA
- TACSTD2 (tumor associated calcium signal transducer 2): located in, ISS
- SLC5A6 (solute carrier family 5 member 6): located in, IDA (part of brain microvascular endothelial cell; part of endothelial blood brain barrier) PMID:25809983
- SLC22A7 (solute carrier family 22 member 7): located in, ISS; IEA

Genes annotated directly: located in, IEA (29):
- MYO1A (myosin IA)
- LDLRAP1 (low density lipoprotein receptor adaptor protein 1)
- AQP5 (aquaporin 5)
- CD81 (CD81 molecule)
- MYO1C (myosin IC)
- SLC27A1 (solute carrier family 27 member 1)
- ABCC6 (ATP binding cassette subfamily C member 6)
- SLC22A4 (solute carrier family 22 member 4)
- SLC23A1 (solute carrier family 23 member 1)
- SLCO2B1 (solute carrier organic anion transporter family member 2B1)
- SLCO3A1 (solute carrier organic anion transporter family member 3A1)
- SLC22A5 (solute carrier family 22 member 5)
- CHRM3 (cholinergic receptor muscarinic 3)
- PTPRQ (protein tyrosine phosphatase receptor type Q)
- SLC12A2 (solute carrier family 12 member 2)
- ABCC1 (ATP binding cassette subfamily C member 1)
- C5AR2 (complement C5a receptor 2)
- SLC7A8 (solute carrier family 7 member 8)
- ANK3 (ankyrin 3)
- ABCC10 (ATP binding cassette subfamily C member 10)
- SLC23A2 (solute carrier family 23 member 2)
- SLCO2A1 (solute carrier organic anion transporter family member 2A1)
- BEST1 (bestrophin 1)
- SLC27A5 (solute carrier family 27 member 5)
- TEK (TEK receptor tyrosine kinase)
- CLCA2 (chloride channel accessory 2)
- ABCC3 (ATP binding cassette subfamily C member 3)
- TF (transferrin)
- SHROOM4 (shroom family member 4)

Genes annotated directly: located in, IEA; ISS (5):
AQP1, INPPL1, SLC22A1, SLC22A2, SLC22A6

Genes annotated directly: is active in, IBA (4):
ERBB2 ERBB3 ERBB4 EGFR

Further genes annotated to more specific terms (163):
SCTR, RHBG, FRMPD2, SLC4A2, SLC29A4, SLC4A10, SLC26A7, SLCO4C1, CD44, SLC26A5, ATP1B3, SLC38A1, NUMB, SLC22A8, TFRC, ABCC5, SLCO5A1, SLC35G1, SLC19A1, KCNQ1, SLC51A, LOC110255291, ADCY8, SLC16A12, LOC110255845,
SLC4A11, ATP7B, SLC40A1, SLC16A8, CLCNK, DIO1, FLOT1, CNNM2, SLC26A1, SLCO1C1, TGFA, CADM1, SLC4A7, LOC100514149, LOC102167784, CALHM1, SLC16A7, SLCO4A1, VANGL2, MEGF11, SLC29A1, MTTP, SLC2A1, KCNJ4, A0A287AXL4,
SLC17A5, CLDN8, TRPC4, SLC16A10, SLC22A12, NOD2, SLC9A1, LPO, SLC14A1, LOC100153359, SLC6A6, SLC16A3, SLC41A1, LEPR, AQP8, LOC100737875, SLC31A1, PDZD11, KCNJ10, LOC100738425, VSIG1, SLC4A4, ANXA1, MLC1, CDH2,
SLC6A12, PLPP3, PALM, CLCN2, AQP2, SLC26A11, CLDN1, UMOD, SCARB1, CFTR, EPPK1, CXADR, SLC39A14, SLC22A3, LOC100737764, LOC100156854, LOC100514700, BSG, ITGA3, SLC29A2, SLCO6A1, PKD1, ALPK2, LIN7A, SLC16A5,
LIN7C, SLC39A5, NEDD9, OTOF, IQGAP1, FXYD4, SLC16A6, ERBIN, CDH17, FXYD5, SLC4A9, ATP1A1, AQP4, TLR9, RAB17, SLC51B, STX4, ENPP1, SLC26A6, ATP1B1, BSND, AURKA, SLC4A5, DLG1, ORAI1,
CNNM4, LOC100152536, EPCAM, ATP2B1, DSTYK, FLOT2, PDPN, LOC100518860, SLC2A9, SCRIB, AQP3, HEPH, CTNNB1, LOC100513779, SLC10A1, SLC39A8, SLC6A13, DSP, ABCA8, ATP2C2, SLC4A8, SLC5A3, SLC43A2, STX2, CA11,
ANK2, KCNJ16, RHCG, CALHM3, SLC4A1, LOC106505329, TSHR, SLC46A1, LIN7B, SLC9B2, NKD2, C5AR1, LOC100517850

Identifier: GO:0009925
Parent terms: is a plasma membrane region; part of basal part of cell
Child terms with annotated genes: basolateral plasma membrane (192)
